# CDKL5 (cyclin dependent kinase like 5)

Organism: Homo sapiens
Source: KEA3, Cheng.KSIN library
Content: kinase-substrate interactions compiled by Cheng and colleagues

Substrates (29):
- SSBP4 (single stranded DNA binding protein 4)
- NOC4L (nucleolar complex associated 4 homolog)
- CSTF2T (cleavage stimulation factor subunit 2 tau variant)
- SRA1 (steroid receptor RNA activator 1)
- ZBTB18 (zinc finger and BTB domain containing 18)
- RPA1 (replication protein A1)
- NOL7 (nucleolar protein 7)
- PLCD4 (phospholipase C delta 4)
- CHEK2 (checkpoint kinase 2)
- MBNL3 (muscleblind like splicing regulator 3)
- ACTL6B (actin like 6B)
- CDK9 (cyclin dependent kinase 9)
- LRRC4C (leucine rich repeat containing 4C)
- PRKACA (protein kinase cAMP-activated catalytic subunit alpha)
- PTBP1 (polypyrimidine tract binding protein 1)
- RAD51 (RAD51 recombinase)
- GPBP1L1 (GC-rich promoter binding protein 1 like 1)
- DDX39A (DExD-box helicase 39A)
- MDFI (MyoD family inhibitor)
- MAPK12 (mitogen-activated protein kinase 12)
- CIAO1 (cytosolic iron-sulfur assembly component 1)
- RPS6KA2 (ribosomal protein S6 kinase A2)
- DGCR8 (DGCR8 microprocessor complex subunit)
- PBX2 (PBX homeobox 2)
- MLX (MAX dimerization protein MLX)
- MYRF (myelin regulatory factor)
- ZBED1 (zinc finger BED-type containing 1)
- PRKCD (protein kinase C delta)
- EIF4A3 (eukaryotic translation initiation factor 4A3)
